# postsynapse organization

Organism: Homo sapiens
Source: Harmonizome dataset GO Biological Process Annotations 2025
Set type: biological process
Association: gene-biological process associations from curated gene annotations
Measurement: association by literature curation

Genes (8):
CHRNB1 LGMN ARF1 ARHGAP39 CHRFAM7A WNT7A WNT5A PICK1

Link: http://amigo.geneontology.org/amigo/term/GO:0099173
